Organism: Rattus norvegicus
Source: Alliance of Genome Resources disease annotations
Evidence codes: IEA electronic annotation

Associated genes (1):
- Fdxr (ferredoxin reductase): implicated via orthology, IEA based on FDXR (Hsa)

Disease: multiple mitochondrial dysfunctions syndrome 9B
A multiple mitochondrial dysfunctions syndrome characterized by optic atrophy and/or auditory neuropathy variably associated with developmental delay or regression, global hypotonia, pyramidal and cerebellar signs, and seizures that has material basis in homozygous or compound heterozygous mutation in the FDXR gene on chromosome 17q25.
Identifier: DOID:0070736
Synonyms: FDXR-RELATED OPTIC ATROPHY MITOCHONDRIAL DYSFUNCTION SYNDROME; MMDS9B
Parent terms: is a autosomal recessive disease; is a multiple mitochondrial dysfunctions syndrome
